ZNF763 (zinc finger protein 763)
Homo sapiens, ChEA3 tissue library, colon

Content: genes co-expressed with the factor in samples of this tissue

Co-expressed genes (300):
ZNF44 NEK8 SLC5A5 VWA3A ADCY10 ADCY10P1 RP11-597D13.7 SEC14L5 ZNF224 ZNF439 TMEM91 POM121L7P PHAF1 TRPV1 MYPN ZNF440 KATNAL2 ZNF432 SCN11A RP11-147I3.1 MOBP PGBD2 ETFBKMT TMEM68 ZNF311
RP11-44F14.1 CEP44 ANKRD18B LDHC AVIL GOLGA6L10 DNAH12 CICP27 PDE6A SLC25A45 FBXO48 PRRG4 AGBL2 PRORY FBXO9 NWD1 SLC22A24 EFHC2 CATSPER2 RRAGC IARS2P1 CHRNA7 OR8S1 ZNF493 GPR137C
LDHAL6A FBXO40 PRDM7 GFI1B DAPK2 ST8SIA5 DMAC2L DSCAM ME2 ZNF630 GOLGA6L4 SCART1 SPHKAP EML6 THEM4 RDH16 ZNF674 AMY2B FAM110D RP11-597G23.1 GOLGA8IP DNAH8 ZNF626 SRARP CLEC18A
DNMT3A BEND2 RP11-1148O4.1 PTPRT DNAH2 RPS4XP5 GTF2IRD2B PDZD9 SLC15A2 ALPK1 SLC13A4 CH507-9B2.9 KLF8 NDUFA9 KCNJ15 RP11-536C10.26 TBC1D7 ZNF419 CCDC144CP FBXL20 PTGR3 ADAM18 PAN3 SPATA3 ARRDC5
RP11-58E21.1 NUDT9 GLIPR1L2 FBXW10 SCRG1 CTD-3105H18.14 C12orf60 PRDM14 RPS2P45 SLC24A2 OR4A49P ZFP14 NXNL2 POTEC GLB1L3 C2orf92 GPR157 TEX35 FGF12 RP11-375N15.1 TRPM1 ZNF425 LTO1 FBXO24 AP003068.18
ZNF675 GRK4 ZC3H11D DBT RP11-731C17.1 ZNF844 RHD OR4N3P ZNF780A C12orf42 ZNF37BP TRIM64C FBXO15 SLC7A14 STMP1 RP11-460G11.2 SPATA6L KLRD1 CCDC30 GALR1 VSX1 CORIN MYOZ3 AC105339.1 RP11-583F2.1
SPTLC3 DBIL5P2 ZNF233 VNN3P RP11-31K23.1 C3orf62 MGAT4C RPL7P61 DNM1P46 AL023875.1 PRKY ZNF542P RNF135 GATAD1 RP11-230C9.1 HRH4 RSPH10B2 CLN3 IPO5P1 KCNMB3 GDPD4 NFX1 HYCC2 STK31 GYG2P1
ACOT11 AVL9 SSTR2 GDF5-AS1 L2HGDH TRAPPC3L ERVW-1 RP11-368M16.7 ANKRD30A TINCR CFAP69 SNTG1 ZNF441 TTC41P PARP15 PDCD6IPP2 TCAF2 TOPAZ1 EFCAB12 TECRL KCNJ14 LCMT2 KIR3DX1 EFCAB8 DNAI7
RP11-81A1.3 UQCRHL ZNF471 RP11-429P3.2 WHAMMP2 PLEKHD1 STMND1 ZNF774 TRMT9B TYR AGBL1 SLC22A2 CCDC169 OR4C46 RNF125 RPH3A CYP17A1 TTC16 OPRM1 ATAD3C ZNF826P RPL23AP87 MACROD2 RGR CTCFL
SCYL3 EEF1AKMT3 RP11-807E13.2 SLC26A8 DNAH17 TOGARAM2 AC026248.1 RP11-484L7.2 RNF212B ANKRD7 GOLGA6D DDX4 LPIN3 CCDC38 CATSPERG DUX4L46 RP11-606M12.1 SLC1A6 DNAH10OS DNAH7 ZYG11A ATP6V0A2 CGA CEP43 KIN
ZNF564 PLA2G4D SPECC1 BEST3 MTRF1 GTF2IRD2 KIF6 RAB21 EFCAB6 FAM153A BTBD7P1 ZNF619 PABPC1P11 ZKSCAN3 PNPLA1 MYO15A NEB TGM5 CASP14 ADAMTS16 ZNF563 GRK7 LRGUK MED28 SLC35G3
PCDHA4 LYRM7 DYNAP RRN3P3 SEPTIN12 GRM1 GTF2IP7 RP11-404G16.2 MDGA2 USP6 AP002962.1 CPAMD8 UNC45B ICAM4 CFAP206 CFAP221 ZNHIT3 HTRA4 RP11-428G5.7 RP11-115D7.3 DELEC1 CHODL USP32P2 TMPRSS11B CTD-2206N4.4
